triglyceride lipase activity (GO:0004806)
Saccharomyces cerevisiae, YeastEnrichr library GO Molecular Function 2018

Set type: genes annotated to a Gene Ontology molecular function

Genes (9):
AYR1 LDH1 LPX1 MGL2 TGL2 TGL3 TGL4 TGL5 YPR147C
